Organism: Mus musculus
Source: TFLink, small-scale evidence

Targets (26):
- Nox1 (NADPH oxidase 1): inferred by curator [TRRUST]; PMID 21118843, 29087512
- Mmp9 (matrix metallopeptidase 9): inferred by curator [TRRUST]; PMID 23161884, 19376817, 29087512, 20812964
- Shc1 (src homology 2 domain-containing transforming protein C1): inferred by curator [TRRUST]; PMID 29087512, 21778425
- Il6 (interleukin 6): inferred by curator [TRRUST]; PMID 23262029, 29087512
- Hcrtr2 (hypocretin (orexin) receptor 2): inferred by curator [TRRUST]; PMID 24011076, 29087512
- Smad3 (SMAD family member 3): inferred by curator [TRRUST]; PMID 29087512, 24356887
- Hes1 (hes family bHLH transcription factor 1): inferred by curator [TRRUST]; PMID 21169561, 29087512
- Bclaf1 (BCL2-associated transcription factor 1): inferred by curator [TRRUST]; PMID 29087512, 21454709
- Dkk1 (dickkopf WNT signaling pathway inhibitor 1): inferred by curator [TRRUST]; PMID 29087512, 19351856
- Sirt6 (sirtuin 6): inferred by curator [TRRUST]; PMID 29087512, 20816089
- Ucp2 (uncoupling protein 2 (mitochondrial, proton carrier)): inferred by curator [TRRUST]; PMID 18005249, 29087512
- Mmp13 (matrix metallopeptidase 13): inferred by curator [TRRUST]; PMID 25270204, 29087512, 25631045
- Rela (Rela proto-oncogene, NFKB subunit): inferred by curator [TRRUST]; PMID 25270204, 29087512
- Crp (C-reactive protein, pentraxin-related): inferred by curator [TRRUST]; PMID 21176092, 29087512
- Trp53 (transformation related protein 53): inferred by curator [TRRUST]; PMID 23661372, 29087512, 15632193
- Nr1i2 (nuclear receptor subfamily 1, group I, member 2): inferred by curator [TRRUST]; PMID 29087512, 21933665
- Scnn1a (sodium channel, nonvoltage-gated 1 alpha): inferred by curator [TRRUST]; PMID 29087512, 19491102
- Parp1 (poly (ADP-ribose) polymerase family, member 1): inferred by curator [TRRUST]; PMID 29087512, 19470756
- Abcb1a (ATP-binding cassette, sub-family B member 1A): inferred by curator [TRRUST]; PMID 20713551, 29087512
- Srebf1 (sterol regulatory element binding transcription factor 1): inferred by curator [TRRUST]; PMID 29087512, 22984430
- Retn (resistin): inferred by curator [TRRUST]; PMID 29087512, 22493735
- Pparg (peroxisome proliferator activated receptor gamma): inferred by curator [TRRUST]; PMID 15175761, 29087512
- Nr0b2 (nuclear receptor subfamily 0, group B, member 2): inferred by curator [TRRUST]; PMID 21081708, 29087512
- Bcl2l1 (BCL2-like 1): inferred by curator [TRRUST]; PMID 24675460, 29087512
- Rictor (RPTOR independent companion of MTOR, complex 2): inferred by curator [TRRUST]; PMID 21965330, 29087512
- Timp1 (tissue inhibitor of metalloproteinase 1): inferred by curator [TRRUST]; PMID 25270204, 29087512

Transcription factor: Sirt1 (sirtuin 1)
